Relations of Homo sapiens MRC2 in MSigDB transcription factor motif sets, through Pathway Commons

MRC2 has its expression controlled by CEBPB; CREB1; E2F1; E4F1; EGR1; EGR2; EGR3; FOXO4; GTF2A1; GTF2A2; HLF; HMGA1; MAFG; MAZ; MTF1; SMAD3; SOX5; SPZ1; SRY; TP53.